Organism: Caenorhabditis elegans
Source: WormEnrichr library RNAi Phenotypes WormBase 2018
Set type: genes associated with a phenotype

Genes (10):
air-2 erh-2 sep-1 apc-11 rbx-1 klc-2 klc-1 kca-1 unc-116 bir-1

Set: polar body number defective early emb WBPhenotype:0001145
